Organism: Caenorhabditis elegans
Source: WormBase phenotype annotations

Genes whose perturbation gives this phenotype (2):
- ttx-1 (Homeobox protein ttx-1): (allele) WB:WBVar00095124
- egl-4 (cGMP-dependent protein kinase;cGMP-dependent protein kinase egl-4): (allele) WB:WBVar00089525

Phenotype: hypersensitive to dauer pheromone
Animals respond to dauer pheromone at a lower concentration or a shorter exposure compared to control animals.
Identifier: WBPhenotype:0002088
Parent terms: is a dauer pheromone sensation variant
